Gene list: PMC8390472-41598 2021 96750 MOESM1 ESM.xlsx-ST18-Unnamed 2 ST18
Species: Homo sapiens
Database: Enrichr library Rummagene transcription factors
Study: PMC8390472
Set type: gene sets mined from supplementary tables of open-access papers
Resource: https://rummagene.com/

Genes (316):
ABAT, ABCC8, ACTA2, ACTG1, ACVRL1, ADAMTS13, ADAMTS18, ADIPOR2, ADRA2A, ADRA2C, ADRB1, ADRB2, AGER, AJAP1, AJUBA, ALOX12, ALOX15, ANO6, ANXA1, ANXA2, ANXA2P2, ANXA5, ANXA6, AP3B1, APOE,
APOH, ARFGEF1, ARHGAP35, ARHGEF19, AXL, B4GALT1, BLK, BLOC1S3, BLOC1S4, BLOC1S6, C1GALT1C1, C1QTNF1, C3, C9, CADM4, CASK, CAV1, CAV3, CCL2, CCN4, CCR2, CD109, CD151, CD34, CD36,
CD40LG, CD44, CD9, CDKN1A, CEACAM1, CEACAM5, CEACAM6, CEACAM7, CELSR1, CFH, CFLAR, CHURC1-FNTB, CLASP1, CLASP2, CLDN1, CLDN19, CLDN3, CLDN4, CLEC10A, CNN2, COL1A1, COL3A1, COL5A1, COMP, CORO1B,
CPB2, CRK, CX3CL1, CXADR, CXCR4, DCBLD2, DDR1, DMTN, DRD5, DSP, DST, DTNBP1, DUSP10, DYSF, EGFR, ENG, EPHB2, EPPK1, ERBB2, EVL, EVPL, EXT1, F10, F11, F11R,
F12, F13A1, F13B, F2, F2R, F2RL1, F2RL2, F2RL3, F3, F5, F7, F8, F9, FCER1G, FERMT1, FERMT3, FGA, FGB, FGF1, FGF10, FGF2, FGF7, FGFR1OP2, FGG, FKBP10,
FLNA, FN1, FNTB, FOXA2, FOXC2, FZD6, FZD7, GAS6, GATA1, GATA2, GATA4, GNA13, GNAS, GP1BA, GP1BB, GP5, GP6, GP9, GPR4, GPX1, HBEGF, HIF1A, HMGB1, HMGCR, HMOX1,
HNF4A, HPS1, HPS4, HPS5, HPS6, HPSE, HRAS, HRG, IGF1, IL1A, INSL3, ITGA2B, ITGB1, ITGB3, JAML, KANK1, KDR, KLKB1, KNG1, LNPK, LYN, LYST, MACF1, MAP3K1, MERTK,
MIA3, MMP12, MMRN1, MRTFA, MSX2, MTOR, MUC16, MYH10, MYH2, MYH9, MYLK, MYOF, MYOZ1, NACA, NBEAL2, NF1, NFE2L2, NOG, NOTCH2, NR4A3, P2RX1, P2RY1, P2RY12, PAK1, PAPSS2,
PARD3, PDCD10, PDGFA, PDGFB, PDGFRA, PDPN, PEAR1, PECAM1, PF4, PF4V1, PHLDB2, PIK3CB, PIP5K1C, PLA2G4A, PLAU, PLEC, PLEK, PLG, PPARA, PPARD, PPL, PRCP, PRDX2, PRKCA, PRKCD,
PRKCE, PRKCQ, PRKG1, PROC, PROCR, PROS1, PROZ, PRSS56, PSG1, PSG3, PSG4, PSG6, PSG7, PSG8, PSG9, PTEN, PTGER3, PTGER4, PTK2, PTK7, PTPN6, PTPRJ, RAB27A, RAB3A, RAP2B,
REG3A, REG3G, RREB1, S100A9, SCNN1G, SCRIB, SDC1, SDC4, SELP, SERPINA10, SERPINB2, SERPINC1, SERPIND1, SERPINE1, SERPINE2, SERPINF2, SERPING1, SH2B3, SHH, SLC11A1, SLC7A11, SMAD3, SMAD4, SMOC2, SNAI2,
SRF, SRSF6, ST3GAL4, STARD13, STXBP1, STXBP3, SYK, SYT11, SYTL4, TBXA2R, TFPI, TGFB1, TGFB2, THBD, THBS1, TIMP1, TLR4, TNF, TNFRSF12A, TOR1A, TPM1, TPSAB1, TPSB2, TRIM72, TXK,
TYRO3, UBASH3A, UBASH3B, VANGL2, VEGFA, VEGFB, VKORC1, VPS33B, VWF, WFDC1, WNT3A, WNT4, WNT5A, WNT7A, XBP1, YAP1
